Organism: Mus musculus
Source: Rat Genome Database disease ontology annotations
Evidence codes: IAGP association of genotype and phenotype; ISO sequence orthology

Genes annotated directly (4):
- Clcn6 (chloride channel, voltage-sensitive 6): IAGP from MouseDO
- Cln3 (CLN3 lysosomal/endosomal transmembrane protein, battenin): IAGP from MouseDO; ISO from OMIM; ISO from ClinVar PMID:10749980
- Clcn3 (chloride channel, voltage-sensitive 3): IAGP from MouseDO
- Ppt1 (palmitoyl-protein thioesterase 1): IAGP from MouseDO

Disease: neuronal ceroid lipofuscinosis 3
A neuronal ceroid lipofuscinosis that is characterized by juvenile-onset of progressive dementia, seizures, and progressive visual failure and an ultrastructural pattern of lipopigment with a 'fingerprint' profile and has material basis in homozygous or compound heterozygous mutation in the CLN3 gene on chromosome 16p11.
Identifier: DOID:0110731
Synonyms: Batten disease; Batten Spielmeyer Vogt disease; CLN3; CLN3-RELATED DISORDER; CLN3-related neuronal ceroid lipofuscinoses; CLN3-related neuronal ceroid lipofuscinosis
Parent terms: is a autosomal recessive disease; is a neuronal ceroid lipofuscinosis
